Organism: Mus musculus
Source: miEAA, NPInter mature

microRNAs (5):
mmu-miR-132-3p, mmu-miR-144-3p, mmu-miR-212-3p, mmu-miR-29a-3p, mmu-miR-466l-3p

microRNA set: Mfsd9
